Organism: Mus musculus
Source: Gene Ontology annotations
Aspect: biological process
Evidence codes: IDA direct assay; IEA electronic annotation; ISO sequence orthology; ISS sequence or structural similarity

Genes annotated directly (8):
- Edn1 (endothelin 1): acts upstream of or within, IDA PMID:11546805
- Ednra (endothelin receptor type A): acts upstream of or within, IDA PMID:11546805
- Ffar4 (free fatty acid receptor 4): involved in, IDA PMID:20813258
- Ocln (occludin): involved in, IEA; ISO
- Prkcb (protein kinase C, beta): involved in, ISS; IEA; ISO
- Stxbp4 (syntaxin binding protein 4): acts upstream of or within, IDA PMID:10394363
- Trib3 (tribbles pseudokinase 3): involved in, IDA PMID:12791994
- Yes1 (YES proto-oncogene 1, Src family tyrosine kinase): acts upstream of or within, IDA PMID:11546805

Further genes annotated to more specific terms (89):
Ace, Adipoq, Adipor2, Ahi1, Ak1, Akt1, Akt2, Aoc3, Appl1, Appl2, Aspscr1, Braf, C1qtnf12, C1qtnf2, C2cd5, C3, Capn10, Cartpt, Cers1, Clip3, Crebl2, Ctnnd1, Ddi2, Enpp1, Erbb3,
Erbb4, Erfe, Esr1, Fabp5, Fgf15, Fgf21, Gh, Gip, Gpc3, Grb10, Grk2, Gsk3a, Hk2, Igf1, Il1b, Inpp5k, Ins1, Ins2, Insr, Irs1, Irs2, Itln1, Itlnb, Klf15, Lep,
Lmbrd1, Mapk14, Mef2a, Met, Mfn2, Myc, Nfe2l2, Nr4a3, Oga, Opn3, Osbpl8, Ostn, Pea15a, Pid1, Pou4f2, Prkca, Prkcd, Prkci, Pth, Ptpn11, Ptprm, Rap1a, Rasa1, Repin1, Rhoq,
Rnasel, Rps6kb1, Rtn2, Sh2b2, Sirt6, Slc1a2, Slc25a27, Smim43, Sorbs1, Stxbp3, Tert, Tnf, Upk3b, Zdhhc7

GO term: regulation of D-glucose transmembrane transport
Any process that modulates the frequency, rate or extent of glucose transport across a membrane. Glucose transport is the directed movement of the hexose monosaccharide glucose into, out of or within a cell, or between cells, by means of some agent such as a transporter or pore.
Identifier: GO:0010827
Synonyms: regulation of glucose transmembrane transport
Parent terms: is a regulation of transmembrane transport
Regulates: regulates D-glucose transmembrane transport
Child terms with annotated genes: positive regulation of D-glucose transmembrane transport (58); negative regulation of D-glucose transmembrane transport (30); regulation of D-glucose import across plasma membrane (73)
